Organism: Homo sapiens
Source: Enrichr library Rare Diseases GeneRIF ARCHS4 Predictions
Set type: genes associated with a disease
Resource: https://www.ncbi.nlm.nih.gov/gene/about-generif

Genes (200):
CAVIN1, CCND1, SURF4, FKBP10, ABL1, SDC1, TFE3, RAD23B, LRRC59, U2AF2, HDLBP, EHD2, KDM5C, SLC12A4, SEPTIN9, INPPL1, INF2, SLC9A1, ZC3H7B, PRPF8, ANKRD52, MRC2, ACTN1, SEC16A, MYO1E,
CAST, TAOK2, PKM, CAPNS1, ADAM15, UBE2Z, CNOT12, FLII, KIRREL1, SZRD1, TUBB6, ICMT, CKAP4, PLXNB2, ITPR3, CTNND1, WDR1, TPD52L2, SERINC2, STRN4, CD151, EIF4G1, SDF4, NT5E, SHC1,
HNRNPUL1, NIBAN2, LAMC1, INTS1, CLPTM1, PSMD3, DLST, JUP, CENPB, MPRIP, APP, AKT1S1, ERF, SLC4A2, RAB5C, MYO1C, SCAF1, TNFRSF12A, LASP1, PKP3, DAG1, NCOR2, PRKCSH, BCAR1, ABCC1,
GCN1, MAPKAPK2, UPF1, RHOC, BLTP2, GANAB, PXN, EXT2, SCRIB, ADAM9, APH1A, CLIC4, VCP, SERPINH1, FRMD6, YKT6, PIEZO1, DNM2, RRBP1, CAPN1, CTNNA1, RAB11FIP5, TRIP10, INCENP, BCL9L,
MAPKAP1, CHPF2, GNG12, ANO6, TRIM28, ACTN4, CARM1, CANT1, CDC42EP1, TMEM63B, SEC61A1, UBE3C, SNX33, GATAD2A, MAP3K6, CANX, P4HB, EIF3B, IRAK1, ZDHHC5, FAM120A, ITGB1, RAB35, FLNA, PTBP1,
KIF1C, SELENON, NFE2L1, MLEC, PHRF1, OSMR, APLP2, HDGF, FLNB, RARG, PRRC2A, EXT1, SUPT6H, LAMB2, NOP9, CDC42BPB, TLN1, PVR, SMTN, MGAT4B, GIPC1, HNRNPL, SMG5, PERP, SDC4,
EPHA2, CEP170B, MINK1, SLC39A7, KHSRP, BAG6, ITGA3, CALR, NDST1, SLC7A1, CHMP4B, ISY1-RAB43, TIMP2, AP3D1, CRTAP, ITGB5, GPR107, MYH9, MOGS, MMP14, GALNT2, NUCB1, MICALL1, RANGAP1, ECE1,
TPM4, LAMP1, LIMA1, PPARD, TMBIM1, RPS6KA4, NACC1, LAMB1, CYFIP1, AKT1, STK24, SENP3, MYOF, TRAF7, LMNB2, IPO7, LMNA, TRIP12, PLCB3, PLXNA1, CAPN2, TM9SF3, LRP10, PTK7, PTPA

Gene set: Poncet-Spiegler's cylindroma
